sphingosine biosynthetic process
Candida albicans SC5314, Gene Ontology annotations

The chemical reactions and pathways resulting in the formation of sphingosine (sphing-4-enine), trans-D-erytho-2-amino-octadec-4-ene-1,3-diol, a long chain amino diol sphingoid base that occurs in most sphingolipids in animal tissues.

Identifier: GO:0046512
Synonyms: sphingosine anabolism; sphingosine biosynthesis; sphingosine formation; sphingosine synthesis
Parent terms: is a sphingosine metabolic process; is a diol biosynthetic process; is a sphingoid biosynthetic process
Aspect: biological process
Evidence codes: IBA biological aspect of ancestor; IEA electronic annotation

Genes annotated directly (1):
- DES1 (Des1p): acts upstream of or within, IEA

Genes annotated directly: involved in, IBA (4):
CAALFM_C401090CA, CAALFM_CR08640CA, LCB2, LCB4
